Organism: Mus musculus
Source: Alliance of Genome Resources disease annotations
Evidence codes: IEA electronic annotation

Associated genes (1):
- Txnl4a (thioredoxin-like 4A): implicated via orthology, IEA based on DIB1 (Sce), TXNL4A (Hsa)

Disease: Burn-McKeown syndrome
A syndrome that is characterized by bilateral choanal atresia, cranio-facial dysmorphism, hearing loss, heart abnormalities, and short stature.
Identifier: DOID:0080695
Synonyms: bilateral choanal atresia, cardiac defects, deafness, and dysmorphic appearance; BMKS; choanal atresia - deafness - cardiac defects - dysmorphism syndrome; CHOANAL ATRESIA-HEARING LOSS-CARDIAC DEFECTS-CRANIOFACIAL DYSMORPHISM SYNDROME; TXNL4A-RELATED CONDITION
Parent terms: is a syndrome; is a Oculootofacial Dysplasia; is a Facies; is a Deafness; is a choanal atresia
